# PMC7594423-12915 2020 895 MOESM13 ESM.xlsx-Table S6D-Table S6D - Differentially Expressed Genes Shared Between BRCA TRIM25 Amp And STAD CIC Del CIC

Organism: Homo sapiens
Source: Enrichr library Rummagene transcription factors
Set type: gene sets mined from supplementary tables of open-access papers
Resource: https://rummagene.com/

Genes (670):
HS6ST2, ETV4, PIH1D2, CNN1, FABP4, CXCR5, LRRC3B, NLRP1, KRT40, RSPO1, ALDH1A2, CCDC146, CHST8, MCC, SUSD3, CACNA2D3, CCR9, CDKN3, COL14A1, RRAD, CD69, FBLIM1, GREM2, GDF5, PTGFR,
AKR1C1, FOXD4L4, KCNE4, HPD, NIPSNAP3A, PLD4, GSTM1, OSBP2, GPR26, LTBP4, NANOS3, VIPR1, BHLHE41, CRIP3, CHRDL1, ATP1A2, ABCA6, DIPK1C, PJVK, PLCH2, SNAI3, SIGLEC16, GINS3, ABHD1, SIGLEC11,
ADHFE1, IGF1, PSMD3, PEX11G, DAZ2, CBX2, TMEM47, ECRG4, LGALS9C, PGAP3, KIF6, IGFN1, CYP4F3, OGDHL, CBX8, H2AC20, MYOC, NEFL, PTRH2, GRM2, ASPNAT, PSMD11, PLIN4, ASPHD1, KIF4A,
NAT2, PHYHIP, TSLP, SPEF1, VAT1L, AKR1C3, CCDC61, SLC37A2, GINS2, SMOC2, CHL1, LRRN4CL, MAMDC2, SPIB, SHISAL1, GZMM, MYH11, TPX2, IL11RA, PI16, AGT, SYT17, SPC24, FUT7, FCAMR,
JPH2, SPATA18, HSP90AA1, CCDC88B, KLHDC9, CCL15, CTNND2, PLP1, RIMS3, SIGLEC10, LDLRAD1, CCDC33, PI15, KCNS2, TMEM100, BTNL9, MS4A1, TPSAB1, GABRP, TROAP, CD19, CSRNP1, GLI1, STAR, PTN,
CLEC4F, DUSP15, CD79B, STAT5A, MATK, FAM151A, GPR19, MDH1B, KCNH3, APOB, ST8SIA6, SDK2, FOXD4L6, MAOA, RCAN1, ACTN2, EGR1, ADRA2B, DLL3, RHBDL1, DMBT1, TNFRSF19, L3MBTL4, HROB, NAALADL1,
KCNG3, SLC25A19, CD300LB, AQP6, HOXD4, NEFH, CLEC4G, CRABP1, KCNE1, TNXA, ZNF385B, UGT3A1, GAPT, CH25H, TOP2A, NGFR, USH2A, ZBTB16, MUSTN1, GPA33, WDR93, DAZ3, FGF10, USHBP1, MRPS23,
PGR, HOXD3, SYDE2, TMEM91, RUMY4, LBX2, DNAH12, ADCYAP1, NECAB1, E2F1, TLCD1, GPM6A, ABCA9, FCER2, SYNC, GSTM5, TCF19, SCN3A, KLK6, RCVRN, MEOX2, RUMY1, ENTREP2, SOX15, GLIS1,
MGAT5B, DAZL, TWIST2, HSPB7, LMOD1, FOXD4L3, PRELP, YPEL2, ZNF667, CABP4, SERP2, SERPINI1, FAM107A, GHRL, NWD1, SCARA5, MMP7, PRSS33, BANK1, CR2, SEMA3G, ROPN1, TXLNB, NPAS4, SCUBE2,
MCOLN3, BHLHE22, SYN2, ADRB1, CDO1, KLF17, UPK3B, CBX7, RASGRP2, CELSR3, BCHE, PPARGC1A, DNAJC5B, TNC, PRX, SLC16A11, SQLE, MSI2, SGCA, KIAA1755, SCRG1, RSPH4A, CRYAB, BLK, HIF3A,
EMILIN3, FXYD7, PGM5, FOXF1, NIBAN3, S1PR4, PDZRN4, SLC4A11, SNAP25, KLHL31, PER1, NLRP3, ARTN, RGS7, ALDH3A1, MYLK3, NEFM, KCNC1, HES6, HLA-DQB2, TNFSF12, GFRA2, MFAP4, RAD51C, PDE4B,
MDGA2, FHL1, PPP1R14A, C1QTNF7, GRM6, PTGDS, CALB2, TMEM200C, GJB1, VXN, POU2F2, PTPRCAP, PNPLA3, TRIM36, NOL11, PTH1R, TSEN54, CFHR3, CHRNA5, ADAM33, AURKA, FMO2, DPEP3, NPR1, P2RX5,
DCDC2, C4B, KRT23, KCNMB1, HDC, CD22, SPATA17, FOXD4L1, SOX17, UBE2T, RIMS1, ACTG2, FDXR, AZGP1, SERPINA9, UCN, LYL1, P2RY13, GDF9, DEPDC1B, TNFRSF13B, CTSG, UBE2C, AMZ2, NDP,
PTCH2, PDE8B, TGFBR3, C1QTNF4, TREML1, RSAD2, RGS2, RSPO3, APBB1, PRC1, FOXD4, COL17A1, SELE, FPR3, DCST2, CYP4F22, GNAO1, HSPB8, POU5F1, TMEM156, IQSEC3, NTNG1, BOC, PALMD, FCRLA,
NKAPL, RACGAP1, AVL9, TPRG1, CCL19, PDE1C, CNR1, NPM2, FADS1, PM20D1, NCAM1, GPR37, PEBP4, TSPAN32, DAZ4, LAPTM4B, TENT5B, DNMT3B, CYBRD1, TBC1D10C, MRPS7, LGALS9B, RIBC1, ARC, DES,
ENOX1, MAL, TTBK1, CASC3, PRKG1, SHISA3, SLC16A2, CEBPD, IL33, PIGW, EXTL1, FPR2, TAMALIN, LGALS9, LIPE, RASL11A, PNOC, KIRREL3, PDE2A, SERPINF2, TNFSF12-TNFSF13, IGFBP6, MADCAM1, INTS2, AK5,
TRIP13, MAGEC2, FMOD, DOC2A, UGT3A2, FER1L6, TEKT2, PLAC9, PRRG3, CNGA3, INA, IRAG2, FADS2, CRHBP, AVPR2, FGD3, NME1, SNCAIP, DRP2, KIF21A, NIPAL4, TNNT3, SHISAL2A, ADRB2, PLCXD3,
RUMY2, CCNE2, PLEKHA4, FCRL1, TNXB, ITGA7, FREM1, CD300LG, SELP, DONSON, SCD, DNASE1L3, SERPINA3, SLC2A4, CHRDL2, ADAMTS10, NRCAM, KIF4B, KRT222, GPR132, TLE6, SMYD1, CD207, CASQ1, BIRC5,
DOK7, LEPR, NNAT, LGALS12, CFP, SEMA6D, RRM2, KIAA0319, ITIH5, FGF17, TIMP4, ABCA8, C7, C8G, PHKG1, C2CD4C, OLFM4, VIPR2, CPXM1, PLCL1, DLX4, KANK3, VWC2, FOXD4L5, BTC,
FCRL2, CD79A, C1QL4, ACAP1, MELK, TPSB2, GRIA3, AKR1C2, MRGPRF, TCL1A, NAT1, PLB1, HTR2A, HTR2C, NME2, FZD9, CLDN5, FXYD1, IL17B, RAPGEF3, NME2P1, ABI3BP, GLDN, LCN12, AKR1C4,
LHFPL5, FGD5, CCL17, GRIK5, CSDC2, CD177, TLR9, DHRS1, THPO, CCDC74A, CFHR4, IGF2BP1, ANKRD50, TIMELESS, TMEM132C, MYH7B, ITIH4, POU6F1, OGN, ADAMTS8, NALF2, TRIM72, ATP5PD, GRIA1, NUF2,
ADCY4, RASAL3, GPX3, GNG7, S100Z, CCKAR, FBXO45, CMTM5, DPP6, SLC10A6, NIPSNAP3B, EXO1, COX7A1, POLG2, TRIM24, MOGAT2, FCER1A, KLRG2, SLC12A5, RAC3, PPP1R1A, MS4A7, DLG4, ARID5A, CFD,
HAS1, OR2W3, MYBPC2, RIC3, INMT, CABP7, C4A, DSN1, XPNPEP2, CMA1, CLCN1, SLC26A9, LTC4S, BHMT2, RUMY3, AGFG2, XKR4, IL22RA2, VPREB3, PDE6B, ARRDC5, POU5F1B, WSCD2, TRAF4, LRRIQ3,
LCN10, ROPN1B, KCNQ5, PNCK, CHN2, FGF2, MEOX1, HSPB2, GPAT2, KEL, FANCI, AQP11, SIX3, TNNI1, LIN7A, KERA, ANGPTL7, NFIX, CLEC9A, RERGL, LRP8, GAS6, IL6, PAQR6, APH1B,
DSCC1, CD36, SNORC, DAZ1, NTN4, FRZB, SCN4B, DEPP1, ADAMTS1, TTC23L, GRB7, HLA-DQB1, RBL1, DRC11, CPNE5, RFC3, PON1, CCL23, HTR7, LTB, GRID2, CCDC69, DTHD1, TNFRSF11B, TDRD9,
CYP11A1, SNAP91, ASTN1, KIF23, CNIH2, KIF17, HSP90AA4P, AGTR2, PAPLN, CACNA1H, CSF1, ATP1B1, PPM1K, PPP1R16B, LGI4, CCDC150, CDH23, MGP, ASB2, CD1D, GDF10, MYBL2, KCND3, SORCS3, NME1-NME2,
GIMAP1, NIBAN1, HSPB6, VWA5A, C4B_2, LCN6, CCDC74B, GINS1, EPHA4, SCG2, TMEM213, ELANE, SCUBE1, NRXN1, CLEC10A, SLC6A14, CNR2, PENK, PLA2G2A, EME1

Study: PMC7594423
